# peroxisome organization

Organism: Xenopus tropicalis
Source: Gene Ontology annotations
Aspect: biological process
Evidence codes: IBA biological aspect of ancestor; IEA electronic annotation

A process that is carried out at the cellular level which results in the assembly, arrangement of constituent parts, or disassembly of a peroxisome. A peroxisome is a small, membrane-bounded organelle that uses dioxygen (O2) to oxidize organic molecules.

Genes annotated directly: acts upstream of or within, IEA (5):
- pex2 (peroxisomal biogenesis factor 2)
- pex1 (peroxisomal biogenesis factor 1)
- pex12 (peroxisomal biogenesis factor 12)
- pex3 (peroxisomal biogenesis factor 3)
- pex10 (peroxisomal biogenesis factor 10)

Genes annotated directly: involved in, IBA (4):
abcd1, abcd2, abcd3, abcd4

Further genes annotated to more specific terms (15):
- pex5 (peroxisomal biogenesis factor 5)
- pex11g (peroxisomal biogenesis factor 11 gamma)
- pex11a (peroxisomal biogenesis factor 11 alpha)
- dnm1l (dynamin 1-like)
- pex5l (peroxisomal biogenesis factor 5-like)
- fis1 (fission, mitochondrial 1)
- lonp2 (lon peptidase 2, peroxisomal)
- pex13 (peroxisomal biogenesis factor 13)
- pex26 (peroxisomal biogenesis factor 26)
- pex14 (peroxisomal biogenesis factor 14)
- opa1 (optic atrophy 1 (autosomal dominant))
- pex6 (peroxisomal biogenesis factor 6)
- pex11b (peroxisomal biogenesis factor 11 beta)
- pex7 (peroxisomal biogenesis factor 7)
- pex19 (peroxisomal biogenesis factor 19)

Identifier: GO:0007031
Synonyms: peroxisome organisation
Parent terms: is a organelle organization
Child terms with annotated genes: peroxisome fission (6); protein localization to peroxisome (14)
